Organism: Homo sapiens
Source: miEAA, miRTarBase mature

microRNAs (5):
hsa-miR-1296-5p hsa-miR-16-5p hsa-miR-193b-3p hsa-miR-218-5p hsa-miR-28-5p

microRNA set: AAAS
